Gene set: SHI-1
Species: Homo sapiens
Database: Enrichr library DepMap CRISPR GeneDependency CellLines 2023
Set type: genes whose CRISPR knockout reduces the fitness of a cancer cell line
Resource: https://depmap.org/

Genes (540):
CITED2, ESCO2, CTDNEP1, COX6B1, LSM12, TIPARP, ITPK1, ASH2L, GOLGA8N, MEN1, ERCC4, YME1L1, SPI1, TRIP12, JMJD6, SEPHS2, IREB2, GNB1, CTAGE9, MRPS28, EARS2, RHBDF1, CEP55, CEBPA, STN1,
UQCRB, ZMYND8, VPS53, MRPS18B, DNAAF5, COA6, SLX4, CDS2, PSIP1, UQCR11, POM121, HEMK2, FLII, CCND3, EHMT2, PSMF1, CEP43, MAPK15, IRS2, ZNF668, NARF, BTAF1, ECHS1, DLD, METTL1,
CIT, GPI, MYB, ATIC, PAXIP1, PGM3, MBNL1, PSMG1, MIOS, COX10, MEAF6, NMNAT1, MED19, ADAT3, SEC62, MTHFD1, COA5, MIDN, CHKA, RTTN, NAMPT, VPS54, MCMBP, GCN1, DTX2,
ATP5MG, UGP2, NDUFAF3, OST4, SLC25A19, HDAC8, ADSS2, CEBPE, COG4, HSD17B10, RAB6A, DOLPP1, KMT2B, KDSR, PDE6G, FIS1, PPCS, GLMN, CLPB, ODR4, C9orf78, PDCD10, RPRD1B, NGLY1, SUPT7L,
PTP4A2, MRPS26, SETDB1, HARS2, MRPS15, ATAD5, FAM222B, ATPAF2, SLC7A1, PRKRIP1, EDC4, FANCM, MEX3A, FANCA, MRPL28, GART, RPUSD4, ALAS1, PHF12, FURIN, TECR, GSE1, TAF5L, HNRNPA2B1, SEPSECS,
DNLZ, IGF1R, TRUB2, CPD, CYP2E1, MRPS30, TMEM167A, PET117, EGFL7, AURKAIP1, ZFP36L2, ORC3, CXXC1, OR2C3, PNKP, CABP4, EIF5AL1, SLC16A3, MRPS27, ANKRD11, POLG2, BCS1L, IMPDH2, RB1CC1, COX11,
DNAJB11, WARS2, RBM15, CCDC6, HTRA2, LYL1, TIMM8A, RAF1, RICTOR, TPK1, FARS2, UBE2V1, SSX5, SDHA, RPRD2, SLC5A3, MMGT1, NSUN4, MRPS25, LCE3A, MRPS9, IMMT, HMBS, SLC4A5, FAM50A,
FADD, HNRNPA3, GPATCH8, QRSL1, CEP85, MED13L, WDR59, RNF40, TSEN34, DHX30, WDR88, DUXA, MED10, TSC22D2, SETD5, KRT71, LARS2, SDHB, KDM8, FPGS, FAAP100, HDGFL2, TRIM28, GATAD2A, MTRF1L,
TRMT10C, COQ2, MYBL2, TMSB10, ARTN, MRPL22, RTRAF, POLR1G, SETD1B, HUS1, TAF6L, SH3PXD2A, HLA-C, THRAP3, LDB1, DYRK1A, CSDE1, COX4I1, KRABD5, AKT1, PLG, DARS2, GNG5, AIFM1, PIAS4,
PITRM1, COXFA4, MTF1, TMEM259, MRPL15, TBC1D10C, ABCD4, EIF4E2, TAF4, SREK1, SLC7A5, PDZD4, ERCC1, IPPK, HECTD1, PABIR1, UMPS, SCO2, WDR73, NFE2L1, UBAP2L, AFDN, PPA2, TEDC1, LIAS,
VMA21, ISG15, AZIN1, COX5B, CIAO2A, MIMS1, PTCD1, ZC3H3, RANBP1, MRPL16, RILP, UAP1, MRPL46, CCNC, SRPK1, KHSRP, XRCC2, PDCD6, SLC20A1, USP32, OLA1, PIGH, MVB12A, SDHAF2, RUNX1,
TUBB4B, EMC6, CYC1, UFL1, TCERG1, MXRA7, TMEM230, WDR4, KAT2A, ZWILCH, KRTAP5-3, DICER1, CNOT4, MRPS6, CAND1, MRPS2, MRPL12, ZEB2, UQCRQ, HASPIN, KRAS, COX6C, DNAJB12, CDK6, SOX10,
TADA1, MICU1, ZNF687, UFM1, MRPL20, TBC1D28, SLC25A26, TKT, GATA2, PPCDC, ETV5, RPIA, MAPKAP1, E2F8, E2F3, STX4, CCNT1, KRTAP19-3, MROH1, PTMS, PCM1, UBA6, CAMKK2, TACC3, DVL1,
TFAP4, TSLIG3B, GET4, CEP97, PIEZO1, MARCHF5, DDRGK1, DDI2, DLK1, PTTG1, MED15, ZC3H10, CS, CA5A, SCAF1, CACNB3, MRPL19, PSTK, FLI1, BRD2, GFM1, SCO1, IRF2BP2, GATC, ING5,
PPM1N, UFC1, KAT7, NGRN, KRTAP4-3, ZNF695, MRPS33, ZNF706, PUS1, CAB39, STARD7, TWNK, ADAT2, H3C7, FTCD, ZFC3H1, KIF14, DPY30, FDX1, YTHDF2, CEND1, ENO1, MRPL51, DRAP1, MTG1,
MRPL14, MED24, CARS2, KIF26A, PMVK, MRPL23, POLR2M, RFK, CNOT11, FASTKD5, TUBB3, COX19, ZNHIT1, UBA5, VPS45, CAD, TRMT61A, COA7, GPS2, CYB5B, SLC4A7, LIPT1, NOSIP, PFAS, BAZ1B,
TAFAZZIN, ATP5MGL, POT1, EMC1, SHOC2, TADA2B, ANKRD65, EPC2, RARS2, PDSS1, TERF2IP, RRP36, DCPS, MRPL17, HNRNPA1, TRMT6, SP1, MARCHF9, PRRC2A, COA3, HAX1, UQCR10, MICOS10, CDC25A, FANCF,
OR6C6, NIPBL, DAZAP1, GOLGA6B, CBFB, KAT6A, NFYA, CNPY2, RBSN, GFI1, UBIAD1, CPOX, DACH1, LMO2, MBTPS2, DHODH, OR4K1, MTCH2, BRPF1, DLST, MRPL2, ATP8B3, SSBP1, FANCL, NCDN,
ELAVL1, KRTAP5-1, SMARCD1, AK2, OR2T2, PARL, VPS16, SLC3A2, MED25, AKR1B15, H3C11, OAZ1, PAGR1, USP18, ISYNA1, DOCK2, EP300, MYO1H, CCDC43, ATP5ME, TBL1XR1, BAP1, SLC9A1, ZBTB12, BRD9,
DEFB129, RSPH9, DSCC1, RPS6KA1, DNAJC2, TPRKB, PBX2, DMRTC2, CUL2, KNTC1, FNDC10, MAPK14, PI4KB, MAP2K1, SAMHD1, STT3A, ATXN2L, OR10A4, UPF3A, MRPL18, HSPA14, ALAD, NDUFV2, MRM2, MAP1LC3B,
BRIP1, ENDOG, SLC9A3, TAF13, NFE2L3, ATXN10, UBE2S, CCNL2, RHPN1, PPIH, MRPL24, PRDM10, ELF2, CCM2, HK2, TEFM, TOX4, STAG2, ARPP19, HNRNPD, TRIM61, YEATS2, KMT2A, GATB, PUS3,
MED23, WDTC1, ZSCAN18, OR2T27, ATP1B3, FANCI, UXS1, UBE2T, UROS, ICMT, PARS2, TSFM, CHCHD3, MED16, FBXO7
